Phenotype: absent tertiary ovarian follicles
Species: Mus musculus
Database: Mouse Genome Informatics, Mammalian Phenotype annotations of single-gene genotypes
Description: absence of the ovarian follicle in which the primary oocyte attains its full size and is surrounded by an extracellular glycoprotein layer (zona pellucida) that separates it from a peripheral layer of follicular cells permeated by one or more fluid-filled antra; the primary oocyte occupies the cumulus oophorus while the theca of the follicle develops into internal and external layers
Identifier: MP:0011130
Synonyms: absent antral follicles; absent folliculus ovaricus tertiarius; absent folliculus ovaricus vesiculosus; absent Graafian follicles; absent vesicular follicles of ovary; absent vesicular ovarian follicles
Parent terms: is a decreased tertiary ovarian follicle number

Genes whose perturbation gives this phenotype (8):
- Cdkn1b (cyclin dependent kinase inhibitor 1B): Cdkn1b<tm1Kin>/Cdkn1b<tm1Kin> PMID:8646779
- E330023G01Rik (RIKEN cDNA E330023G01 gene): E330023G01Rik<Tn(pb-Act-RFP)1.1Zhu>/E330023G01Rik<Tn(pb-Act-RFP)1.1Zhu> PMID:24565867
- Ggt1 (gamma-glutamyltransferase 1): Ggt1<tm1Zuk>/Ggt1<tm1Zuk> PMID:11089562
- Gnrhr (gonadotropin releasing hormone receptor): Gnrhr<hh>/Gnrhr<hh> PMID:15625238
- Prop1 (paired like homeodomain factor 1): Prop1<df>/Prop1<df> PMID:14173795
- Ptpn6 (protein tyrosine phosphatase, non-receptor type 6): Ptpn6<me-B2>/Ptpn6<me-B2> PMID:21435452
- Sh2b1 (SH2B adaptor protein 1): Sh2b1<tm1Ayos>/Sh2b1<tm1Ayos> PMID:11940664
- Wdr11 (WD repeat domain 11): Wdr11<Gt(Ayu21-KBW205)Imeg>/Wdr11<Gt(Ayu21-KBW205)Imeg> PMID:29263200
